Organism: Caenorhabditis elegans
Source: Gene Ontology annotations
Aspect: biological process
Evidence codes: IBA biological aspect of ancestor; IEA electronic annotation; IGI genetic interaction; IMP mutant phenotype; ISS sequence or structural similarity

Genes annotated directly (90):
- unc-38 (Acetylcholine receptor subunit alpha-type unc-38): involved in, IMP PMID:4366476
- smu-1 (Smu-1 suppressor of mec-8 and unc-52 protein): involved in, IGI with unc-52 PMID:8001796
- unc-96 (CRE-UNC-96 protein): involved in, IGI with unc-15 PMID:16790495; IMP PMID:16790495
- unc-27 (Troponin I 2): involved in, IMP PMID:14747334
- unc-36 (Voltage-dependent calcium channel unc-36): involved in, IMP PMID:8462849
- pdfr-1 (Calcitonin receptor-like protein 1): involved in, IMP PMID:18390545; IMP PMID:22579613; IEA
- twk-18 (TWiK family of potassium channels protein 18): involved in, IMP PMID:8582640
- unc-26 (Synaptojanin): involved in, IMP PMID:2381425
- dpy-30 (Dosage compensation protein dpy-30): involved in, IMP PMID:7588066
- unc-45 (UNC-45/Cro1/She4 central domain-containing protein): involved in, IGI with chn-1 PMID:15294159; IMP PMID:15294159
- lin-59 (putative histone-lysine N-methyltransferase lin-59): involved in, IMP PMID:10511553
- unc-83 (KASH domain-containing protein;Nuclear migration protein unc-83): involved in, IMP PMID:7262539
- eor-1 (C2H2-type domain-containing protein;Zinc finger protein): involved in, IMP PMID:15355793
- sin-3 (Paired amphipathic helix protein sin-3): involved in, IMP PMID:17506990
- ani-1 (Anillin-like protein 1): involved in, IMP PMID:15930113
- sam-4 (BLOC-1-related complex subunit 5): involved in, IGI with unc-104 PMID:25329901
- maco-1 (Macoilin): involved in, IMP PMID:21589894
- ubc-25 (Ubiquitin-conjugating enzyme E2 25): involved in, IMP (happens during WBls:0000061) PMID:12763049
- syd-1 (Rho GTPase-activating protein syd-1): involved in, IGI with rpm-1 PMID:15707898
- unc-59 (Septin): involved in, IMP PMID:7262539
- unc-63 (Acetylcholine receptor subunit alpha-type unc-63): involved in, IMP PMID:1945043
- ldb-1 (LIM domain-binding protein 1;LIM interaction domain-containing protein): involved in, IMP PMID:10993673
- rol-3 (Protein roller-3): involved in, IMP PMID:1752418
- lim-7 (LIM/homeobox protein lim-7): involved in, IMP PMID:19116151
- hid-1 (Protein HID1): involved in, IMP PMID:14504222
- aipl-1 (Anaphase-promoting complex subunit 4-like WD40 domain-containing protein): involved in, IBA
- unc-8 (Degenerin unc-8): involved in, IMP PMID:7539392; ISS PMID:7539392
- ceh-10 (Homeobox protein ceh-10): involved in, IMP PMID:2361334
- dpy-10 (Cuticle collagen dpy-10): involved in, IMP PMID:8241567
- seu-1 (Protein seu-1): involved in, IMP PMID:9473333
- unc-64 (Syntaxin-1A homolog): involved in, IMP PMID:9442061
- klc-2 (Kinesin light chain): involved in, IMP PMID:15563606
- unc-119 (Protein unc-119): involved in, IMP PMID:8582641
- jkk-1 (Dual specificity mitogen-activated protein kinase kinase jkk-1): involved in, IMP PMID:10393177
- unc-16 (JNK-interacting protein): involved in, IMP PMID:4366476
- mab-9 (T-box protein 12): involved in, IMP PMID:2606353
- syd-2 (Liprin-alpha): involved in, IGI with unc-104 PMID:25329901
- unc-98 (Zinc finger protein unc-98): involved in, IMP PMID:12808046; IMP PMID:7348600
- unc-4 (Homeobox protein unc-4): involved in, IMP PMID:1347150
- unc-15 (Paramyosin): involved in, IGI with unc-96 PMID:16790495; IMP PMID:16790495
- unc-78 (Actin-interacting protein 1): involved in, IGI with unc-94 PMID:18984629; IMP PMID:18984629; IBA
- rpm-1 (E3 ubiquitin-protein ligase rpm-1): involved in, IGI with syd-1 PMID:15707898
- smu-2 (Smu-2 suppressor of mec-8 and unc-52 protein): involved in, IGI with unc-52 PMID:8001796
- unc-58 (Potassium channel domain-containing protein;Uncoordinated protein 58): involved in, IMP PMID:11027209; IMP PMID:8582640
- lin-5 (Spindle apparatus protein lin-5): involved in, IMP PMID:7262539
- aex-1 (C2 domain-containing protein aex-1): involved in, IMP PMID:11804572
- flp-2 (SPREPIRF-amide): involved in, IMP (happens during WBls:0000041) PMID:27585848
- unc-84 (Nuclear migration and anchoring protein unc-84): involved in, IMP PMID:7014288; IMP PMID:7262539
- unc-10 (Rab-3-interacting molecule unc-10): involved in, IMP PMID:15976086
- unc-7 (Innexin;Innexin unc-7): involved in, IMP PMID:7681023
- hlh-14 (Helix-loop-helix protein 14): involved in, IMP PMID:14627726
- mlc-1 (Myosin regulatory light chain 1): involved in, IGI with mlc-1 PMID:9799259; IEA
- unc-39 (Homeobox protein unc-39): involved in, IMP PMID:2361334; IMP PMID:4366476
- unc-11 (Phosphatidylinositol-binding clathrin assembly protein unc-11): involved in, IMP PMID:10397769; IEA
- crml-1 (CARMIL pleckstrin homology domain-containing protein): involved in, IGI with unc-34 PMID:19244282
- sbp-1 (Processed sterol regulatory element binding protein sbp-1): involved in, IMP PMID:16799563
- mlc-2 (Myosin regulatory light chain 2): involved in, IGI with mlc-1 PMID:9799259; IEA
- eya-1 (Protein phosphatase eya-1): involved in, IMP PMID:16154558
- slo-1 (BK channel;Calcium-activated potassium channel slo-1): involved in, IGI with WB:WBVar00143062 PMID:11738032
- dnj-14 (J domain-containing protein): involved in, IMP PMID:24947438
- act-2 (Actin-2): involved in, IMP PMID:16407404
- skp-1 (mammalian SKIP (Ski interacting protein) homolog): involved in, IMP PMID:12084813
- unc-29 (Acetylcholine receptor subunit beta-type unc-29): involved in, IMP PMID:4366476
- unc-32 (V-type proton ATPase 116 kDa subunit a 1): involved in, IMP PMID:11110798
- dyn-1 (Dynamin): involved in, IMP PMID:9294229
- F53E2.2 (Actin-depolymerizing factor 1): involved in, IGI with unc-94 PMID:18984629; IMP PMID:18984629; IMP PMID:8107682
- nmy-1 (Myosin-11): involved in, IMP PMID:14522875
- pdf-1 (Pigment dispersing factor homolog pdf-1): involved in, IMP PMID:18390545; IMP PMID:22579613
- aex-5 (Endoprotease aex-5): involved in, IMP PMID:11804572
- unc-94 (Tropomodulin): involved in, IGI with unc-60 PMID:18984629; IGI with unc-78 PMID:18984629; IMP PMID:18984629
- unc-54 (Myosin-4): involved in, IMP PMID:7151169
- unc-44 (AO66 ankyrin;Ankyrin-2;Trans-sialidase;UNC-44;ZU5 domain-containing protein): involved in, IMP PMID:12073031
- hil-1 (Histone H1.X): involved in, IMP PMID:12082149
- mcm-4 (DNA replication licensing factor mcm-4): involved in, IMP PMID:7262539
- vab-8 (Kinesin-like protein vab-8): involved in, IMP PMID:2361334
- jph-1 (Junctophilin-1): involved in, IMP PMID:11708805
- fat-3 (Delta(6)-fatty-acid desaturase fat-3;Fatty acid desaturase domain-containing protein): involved in, IMP PMID:12618397
- lis-1 (Lissencephaly-1 homolog): involved in, IMP PMID:11685578
- mdt-15 (Mediator of RNA polymerase II transcription subunit 15): involved in, IMP PMID:16799563
- pdf-2 (Pigment dispersing factor homolog pdf-2): involved in, IMP PMID:18390545; IMP PMID:22579613
- unc-52 (Basement membrane proteoglycan;Basement membrane-specific heparan sulfate proteoglycan core protein;Ig-like domain-containing protein): involved in, IMP PMID:1427037
- unc-112 (Protein unc-112): involved in, IMP PMID:10893272
- lev-11 (Levamisole resistant protein 11;Tropomyosin;Tropomyosin isoforms a/b/d/f;Tropomyosin isoforms c/e): involved in, IMP PMID:11901171; IEA
- unc-116 (Kinesin heavy chain): involved in, IMP PMID:15883196
- unc-129 (BMP-like protein unc-129): involved in, IMP PMID:9473333
- mtm-3 (Phosphatidylinositol-3,5-bisphosphate 3-phosphatase MTMR3): involved in, IMP PMID:18393358
- tbx-2 (T-box protein 2): involved in, IMP PMID:17005176
- mlc-4 (Myosin regulatory light chain): involved in, IBA
- mig-10 (Abnormal cell migration protein 10): involved in, IMP PMID:2361334
- eff-1 (Protein kinase domain-containing protein): involved in, IMP PMID:11879640

Further genes annotated to more specific terms (85):
acy-1, age-1, akt-1, avr-14, avr-15, bas-1, bbs-8, bet-1, camt-1, ced-10, che-1, che-12, cmd-1, dac-1, daf-11, daf-12, daf-18, dgk-3, dyf-11, dyf-2, dyf-3, dys-1, egl-8, gcy-1, gcy-14,
gcy-17, gcy-18, gcy-19, gcy-20, gcy-22, gcy-23, gcy-28, gcy-29, gcy-3, gcy-35, gcy-4, gcy-5, gcy-6, gcy-7, gcy-8, glc-1, glr-1, grk-2, hsp-90, ift-74, ift-81, ifta-1, lite-1, mab-20, mig-2,
mks-5, ncs-1, npr-1, nsy-1, odr-1, odr-10, odr-7, ola-1, osm-12, osm-6, pde-1, pde-2, pde-3, pde-5, pkc-1, rab-3, rac-2, rgef-1, smo-1, smp-1, smp-2, tax-2, tax-4, tax-6, tni-1,
ttx-3, ttx-7, unc-33, unc-40, unc-5, unc-53, Y51H7BR.7, Y71H2AM.12, Y97E10AL.1, zyg-8

GO term: locomotion
Self-propelled movement of a cell or organism from one location to another.
Identifier: GO:0040011
Parent terms: is a biological_process
Child terms with annotated genes: locomotion involved in locomotory behavior (6); directional locomotion (5); taxis (77); multicellular organismal locomotion (2)
